# cerebellar ataxia, impaired intellectual development, and dysequilibrium syndrome 1

Organism: Mus musculus
Source: Alliance of Genome Resources disease annotations
Evidence codes: IEA electronic annotation

A cerebellar ataxia, impaired intellectual development, and dysequilibrium syndrome that has material basis in homozygous or compound heterozygous mutation in the VLDLR gene, which encodes the very low density lipoprotein receptor, on chromosome 9p24.2.

Associated genes (1):
- Vldlr (very low density lipoprotein receptor): implicated via orthology, IEA based on VLDLR (Hsa)

Identifier: DOID:0070556
Synonyms: CAMRQ1; CAMRQ syndrome 1; cerebellar ataxia and mental retardation with or without quadrupedal locomotion 1; CEREBELLAR ATAXIA, INTELLECTUAL DISABILITY, AND DYSEQUILIBRIUM SYNDROME 1; cerebellar ataxia, mental retardation, and disequilibrium syndrome 1; cerebellar ataxia, mental retardation, and dysequilibrium syndrome 1
Parent terms: is a cerebellar ataxia, impaired intellectual development, and dysequilibrium syndrome
